Transcription factor: CREB1 (cAMP responsive element binding protein 1)
Species: Homo sapiens
Database: ChEA3 tissue library, adipose
Content: genes co-expressed with the factor in samples of this tissue

Co-expressed genes (299):
SPOPL HNRNPU ROCK1 TAB3 RP11-1023L17.1 LRRC37BP1 OR2C3 CDC14A KIF27 TMEM260 C21orf91 TAOK1 CASP8AP2 MOSMO RP11-295P9.13 OBI1 NUDT3 TMF1 GUCY2C ARK2N DENND6A OGFRL1 SYNJ2BP SUGT1 SNRK
PTEN ZNF267 ZNF529 TUBGCP3 FAM91A1 ZNF727 MEF2C TAF1 POLR1HASP PLGLB1 ZFP90 BMS1P3 KLRA1P CTTNBP2NL PZP2P ZNF525 XX-CR54.1 GOLGA8M SLC71A3P BP-2189O9.2 BMS1P1 HCG27 KIZ ZNF337 NKAPP1
AC007875.2 BTBD3 ABCB4 ZNF550 CLSTN2 NFATC3 TLR2 IDS WEE2 ZNF518A NBPF1 CCPG1 EDRF1 RP11-141C7.2 ATP6AP1L P2RY1 PPP1R2 XXBAC-BPG181B23.6 SUGT1P3 BBOF1 ANKRD18EP MED6 ANKRD6 LRRC7 SPAAR
CALCB ZNF137P YTHDF3 ZNF701 ALG1L2 ADAM20P1 PCBP2 RP11-755J8.1 BP-2171C21.2 PRSS51 BMS1P4 CTD-2104P17.1 ANKRD20A1 AF011889.5 RP13-33H18.1 CD99P1 ANKRD20A17P BMS1P2 SSUH2 DUXAP9 RP11-23J9.7 AC009120.3 OR2A1 RAB28P5 CC2D2B
AC010547.9 SEPTIN14P19 SLC16A6P1 TRGV4 CAPN3 RP11-184J23.2 RP11-504P24.3 RP11-236F9.2 RPL23AP64 ULK4P1 TRGV2 MS4A15 ZBTB35 KCNJ13 BMS1P22 SCN3A RP11-848G14.2 AC007283.4 RP11-848P1.9 RP11-119D9.4 IFT38 TMEM161B ZNF718 ANKRD18A RP11-506K19.1
SDHAP1 RP11-381O7.3 SCAMP1 LASP1NB RP11-369J21.13 SP140 HAPSTR1 ACSM4 PDXDC2P EEF1DP7 CDH9 SPDYE18 RNASE7 CLCA4 TRGV3 SIGLEC14 LILRA4 MYOT AGAP13P RP11-815J4.6 RP11-353N4.5 GPR65 RP11-508N22.9 RRN3P2 GANC
RP11-119J18.1 ANOS2P AC016582.2 PGR KIAA0040 CCDC196 ANKRD20A5P SERTAD4BP RP11-113C12.4 ENPP7P1 GHRL RP3-370M22.8 PPIEL RP11-506B6.7 PRICKLE2 KHDRBS2 BMS1 PARGP1 TRGV1 TRGV8 CFAP47 PKD2L2 RPL23AP34 ANTXRLP1 CEP164P1
CTD-2649C14.1 CPSF1P1 OR8T1P BMS1P17 AC007272.3 PFN1P4 TAS2R12P RP11-403I13.4 CR848007.2 CTD-2313N18.7 ZNF705EP AC129778.2 TUNAR IRAK3 AC093642.5 PFN1P6 RP11-382B18.5 RSU1P2 KRT18P7 OR7E12P ZNF839 KCNJ10 RP11-346M5.1 RP11-248C1.3 SMIM8
SIGLEC22P CTC-250P20.2 RP11-885B4.2 AC004381.8 OR2A42 DEFB109A TIRAP TTBK2 FAM184A GLUD1P3 AC068279.3 PLGLB2 RP11-433C9.3 NBPF5P CTD-2285G11.1 LYPD8 FAM91A3P RP11-213G2.1 RP11-84A14.6 RP11-330M2.4 GPR79P ANKRD62P1 RP11-497H16.7 RP11-303G3.6 SPINK7
GRM5 ZNF154 CTD-2666L21.1 RP11-255H23.2 INHCAP CTD-2207L17.1 RP11-686G8.1 CTNNA2 CYP4A26P RP11-50E11.2 RP11-403I13.9 TPTE2P5 RP11-6B6.3 ERLEC1P1 MGAM2 ANKRD18DP PDPR MICE FOXN3 HSFY2 CLUHP3 OR52H2P COCH CIMIP6 RFPL2
CYP4A27P SERPINA15P RP13-210D15.4 BRINP3 ACMSD SSPN UBE2Q2P6 SCN2A UGT2B17 UBXN8 RNASE2 EIF2AK3 UBE2L5 AC092835.2 DEFB109B ASXL3 SIGLEC6 CCDC175 MRPL35P3 CTC-295J13.3 PTCHD3P1 ZC3H10 TRIM31 CEACAM20 HSD3BP4
RPL23AP11 DPPA2P4 CTB-167G5.6 MRPS31P4 ABCB1 LGALS9DP ZNF705A AP005242.1 SLC39A12 RP11-77K12.5 AF001550.9 CTXND1 AL365273.1 TRBV27 R3HDML C3orf85 CLVS2 HCG22 SHISA6 RP11-697N18.3 GLUD1P2 RP11-15B24.3 UBE2L2 RP11-402G3.3
